Disease: facioscapulohumeral muscular dystrophy 4
Species: Rattus norvegicus
Database: Rat Genome Database disease ontology annotations
Description: A facioscapulohumeral muscular dystrophy characterized by adult onset of progressive muscle weakness of the face and upper extremity muscles with disease progression that has material basis in the combination of a heterozygous mutation in the DNMT3B gene on chromosome 20q11 and presence of a haplotype on chromosome 4 that is permissive for DUX4 expression.
Identifier: DOID:0060918
Synonyms: facioscapulohumeral muscular dystrophy 4, digenic; facioscapulohumeral muscular dystrophy type 4; FSHD4
Parent terms: is a digenic disease; is a facioscapulohumeral muscular dystrophy
Evidence codes: ISO sequence orthology

Genes annotated directly (1):
- Dnmt3b (DNA methyltransferase 3 beta): ISO from OMIM; ISO from ClinVar PMID:21796119
